microRNA set: Tcfcp2l1
Species: Mus musculus
Database: miEAA, NPInter precursor

microRNAs (2):
mmu-mir-145a, mmu-mir-674
